# autosomal recessive nonsyndromic deafness 103

Organism: Homo sapiens
Source: Rat Genome Database disease ontology annotations
Evidence codes: IAGP association of genotype and phenotype

An autosomal recessive nonsyndromic deafness that has material basis in mutation in the CLIC5 gene on chromosome 6p21.

Genes annotated directly (1):
- CLIC5 (CLIC family member 5): IAGP from ClinVar; IAGP from OMIM; IAGP from ClinVar PMID:24033266; 3 more

Identifier: DOID:0110464
Synonyms: autosomal recessive deafness 103; AUTOSOMAL RECESSIVE NONSYNDROMIC HEARING LOSS 103; DEAFNESS, AUTOSOMAL RECESSIVE 103; DFNB103
Parent terms: is a autosomal recessive nonsyndromic deafness
